Organism: Homo sapiens
Source: Enrichr library DisGeNET
Set type: genes associated with a disease
Resource: https://www.disgenet.org

Genes (173):
ABCA5, AGR2, AKAP12, AKT1, ALKBH3, ALOX12, ALOX15, AMACR, ANG, ANXA1, ANXA2, APRT, AR, AREG, ARRB2, AURKA, BCL2, BMI1, BMX, CAV1, CCND1, CDH1, CDKN1B, CDKN2A, CHKA,
CLCA2, CLDN3, CLU, CREB3L4, CTSK, CTSZ, CYP7B1, DNMT1, DPT, DRG1, DUSP1, DYNLL1, EAF2, EGFR, ELL2, ENPP1, ENTPD5, EPOR, ERBB2, ERBB3, ERG, ESR1, ESR2, ETV1, EZR,
FAS, FASN, FGF10, FLT1, FOXA1, FOXP3, FYN, GLIPR1, GORASP1, GRN, GSTA1, GSTP1, HDAC1, HIF1A, HMOX1, HOXB13, HPGDS, HSP90AA1, IGF1, IGF2, IGFBP2, IGFBP3, IGFBP5, INSL3, IQGAP2,
IRS2, KDM4A, KLK15, KLK3, KRT14, KRT19, KRT8, LMNA, LONP1, MAN2C1, MCM7, MET, MIB1, MICAL2, MIR146A, MKI67, MME, MMP14, MMP26, MT-CO2, MT2A, MYC, MYO1C, MYO1E, NDRG1,
NFKB1, NME1, NPEPPS, NR2C2, OLFM4, OR51E2, PCA3, PCAT1, PCOTH, PIK3CA, PIK3CB, PIK3CD, PIK3CG, PIM1, PIN1, PIN4, PLAG1, PLAU, PLAUR, PLK1, PML, PMS2, PNN, PRNCR1, PROS1,
PSAT1, PSCA, PTEN, PTGS2, PTK2, PTMA, PTOV1, QSOX1, RAP1GDS1, RECK, RELA, RRM2B, RXRA, SAT2, SCGB1A1, SENP1, SERPINA5, SET, SETD2, SGK1, SIRT1, SLC43A1, SMOX, SOSTDC1, SOX9,
SPP1, SRPX, STAT6, SYT1, TACSTD2, TERF1, TGFB2, TIMP1, TIMP4, TMEFF2, TMPRSS2, TNFRSF25, TOP2B, TP53, TP63, TRAM1, TRPM4, TSPAN13, TSPO, VIM, VTA1, WNK1, ZBED1

Set: Prostatic Intraepithelial Neoplasias
